# cranium

Organism: Danio rerio
Source: Alliance of Genome Resources curated wild-type expression
Aspect: zebrafish anatomy
Further genes annotated only to more specific terms: 1028

Skeletal system that is part of the head, including the splanchnocranium, chondrocranium, and dermatocranium.

Genes expressed here (49):
- acp5a (acid phosphatase 5, tartrate resistant a): (Adult, RT-PCR) PMID:36120446
- alpl (alkaline phosphatase, biomineralization associated): (Adult, RT-PCR) PMID:32770041
- cbfb (core-binding factor subunit beta): (Adult, RT-PCR) PMID:25575784
- ccl25b (C-C motif chemokine ligand 25b): (Pharyngula:Prim-25, RNA in situ) PMID:22842207; (Larval:Day 5, RNA in situ) PMID:22842207
- cnmd (chondromodulin): (Larval:Days 14-20, mass spec) PMID:24608635
- col10a1a (collagen, type X, alpha 1a): (Larval:Days 21-29, RNA in situ) PMID:19632218
- col2a1a (collagen, type II, alpha 1a): (Larval:Day 5, RNA in situ) PMID:23992145; (Segmentation:10-13 somites, RNA in situ) PMID:19632218; 1 more
- col4a6 (collagen, type IV, alpha 6): (Larval:Days 14-20, mass spec) PMID:24608635
- elna (elastin a): (Hatching:Long-pec, RNA in situ) PMID:17112714; (Larval:Protruding-mouth, RNA in situ) PMID:26783159; 4 more
- elnb (elastin b): (Larval:Day 5, RNA in situ) PMID:17112714; (Larval:Protruding-mouth, RNA in situ) PMID:17112714; 1 more
- fat1a (FAT atypical cadherin 1a): (Larval:Day 6, RNA in situ) PMID:15749076
- foxd3 (forkhead box D3): (Pharyngula:Prim-5, RNA in situ) PMID:10631172; (Pharyngula:Prim-5, RNA in situ) PMID:27418670
- il11ra (interleukin 11 receptor subunit alpha): (Adult, RNA in situ) PMID:24498618
- jam2a (junctional adhesion molecule 2a): (Hatching:Long-pec, RNA in situ) PMID:22815827
- jam3b (junctional adhesion molecule 3b): (Hatching:Long-pec, RNA in situ) PMID:22815827
- lamb2l (laminin, beta 2-like): (Larval:Days 14-20, mass spec) PMID:24608635; (Larval:Days 21-29, mass spec) PMID:24608635
- lbh (LBH regulator of WNT signaling pathway): (Pharyngula:Prim-5, RNA in situ) PMID:25999792; (Pharyngula:Prim-25, RNA in situ) PMID:25999792; 3 more
- lbhl (LBH regulator of WNT signaling pathway, like): (Larval:Day 4, RNA in situ) PMID:25999792
- lrmda (leucine rich melanocyte differentiation associated): (Pharyngula:Prim-5, RNA in situ) PMID:23395477
- map3k5 (mitogen-activated protein kinase kinase kinase 5): (Adult, RT-PCR) PMID:36120446
- mdka (midkine a): (Larval:Days 21-29, mass spec) PMID:24608635; (Adult, mass spec) PMID:24608635
- mdkb (midkine b): (Adult, mass spec) PMID:24608635; (Larval:Days 21-29, mass spec) PMID:24608635
- mef2d (myocyte enhancer factor 2d): (Adult, RT-PCR) PMID:36120446
- mir140 (microRNA 140): (Larval:Protruding-mouth, RNA in situ) PMID:15919954
- mir214a (microRNA 214a): (Adult, RT-PCR) PMID:29487295
- mir223 (microRNA 223): (Adult, RT-PCR) PMID:25869932
- mmp13a.1 (matrix metallopeptidase 13a, tandem duplicate 1): (Adult, RT-PCR) PMID:36120446; (Larval:Day 5, RNA in situ) PMID:28158191
- mmp9 (matrix metallopeptidase 9): (Adult, RT-PCR) PMID:36120446; (Larval:Day 5, RNA in situ) PMID:28158191
- nolc1 (nucleolar and coiled-body phosphoprotein 1): (Larval:Protruding-mouth, RNA in situ) PMID:22295061; (Larval:Day 5, RNA in situ) PMID:22295061; 1 more
- pdgfrl (platelet-derived growth factor receptor-like): (Larval:Days 21-29, mass spec) PMID:24608635; (Adult, mass spec) PMID:24608635
- pds5b (PDS5 cohesin associated factor B): (Larval:Day 5, RNA in situ) PMID:19723591
- plxnb2a.1 (plexin b2a, tandem duplicate 1): (Larval:Protruding-mouth, RNA in situ) PMID:20737504
- plxnb2b (plexin b2b): (Larval:Protruding-mouth, RNA in situ) PMID:20737504
- pon2 (paraoxonase 2): (Larval:Days 14-20, mass spec) PMID:24608635
- rad21a (RAD21 cohesin complex component a): (Larval:Day 5, RNA in situ) PMID:19723591
- rarga (retinoic acid receptor gamma a): (Segmentation:14-19 somites, RNA in situ) PMID:18929555
- rps6ka5 (ribosomal protein S6 kinase A5): (Adult, RT-PCR) PMID:36120446
- runx2b (RUNX family transcription factor 2b): (Hatching:Long-pec, RNA in situ) PMID:32044379
- sap30l (sap30-like): (Adult, RT-PCR) PMID:22821512
- smc1al (structural maintenance of chromosomes 1A, like): (Larval:Day 5, RNA in situ) PMID:19723591
- smc3 (structural maintenance of chromosomes 3): (Larval:Day 5, RNA in situ) PMID:19723591
- sox10 (SRY-box transcription factor 10): (Pharyngula:Prim-5, RNA in situ) PMID:29263200
- sp7 (Sp7 transcription factor): (Larval:Protruding-mouth, RNA in situ) PMID:22761277; (Larval:Days 21-29, RNA in situ) PMID:19632218
- sparc (secreted protein, acidic, cysteine-rich (osteonectin)): (Adult, mass spec) PMID:24608635; (Larval:Days 21-29, mass spec) PMID:24608635
- spp2 (secreted phosphoprotein 2): (Larval:Days 21-29, mass spec) PMID:24608635; (Adult, mass spec) PMID:24608635
- trpv4 (transient receptor potential cation channel, subfamily V, member 4): (Adult, immunohistochemistry) PMID:21678526
- twist1a (twist family bHLH transcription factor 1a): (Segmentation:20-25 somites, RNA in situ) PMID:17567594
- ucmab (upper zone of growth plate and cartilage matrix associated b): (Larval:Days 21-29, mass spec) PMID:24608635; (Adult, mass spec) PMID:24608635
- wu:fb81g07: (Hatching:Long-pec, RNA in situ); (Larval:Protruding-mouth, RNA in situ); 1 more

Identifier: ZFA:0000737
Synonyms: cranial skeleton
Parent terms: is a skeletal system; part of head
Child terms with annotated genes: otic region (27); sphenoid region (23); olfactory region (95); dermatocranium (75); splanchnocranium (977); orbital region (29); occipital region (21); chondrocranium (110); cranial cartilage (205); neurocranium (134); palate (28)
